Organism: Drosophila melanogaster
Source: FlyBase gene groups

Cplca cuticle protein family (CPLCA) (11):
- retinin (retinin)
- CG13059 (uncharacterized protein)
- CG13063 (uncharacterized protein)
- CG13044 (uncharacterized protein)
- CG4982 (uncharacterized protein)
- CG13042 (uncharacterized protein)
- CG13056 (uncharacterized protein)
- CG13060 (uncharacterized protein)
- CG13040 (uncharacterized protein)
- CG13043 (uncharacterized protein)
- CG13041 (uncharacterized protein)

Cpr cuticle protein family (CPR) (103):
Lcp65Ae, l(3)mbn, Lcp4, Cpr92F, Cpr65Ay, Ccp84Ac, Cpr11A, Lcp65Ag1, Cpr67B, Cpr67Fa2, Ccp84Ab, Cpr92A, Lcp3, Lcp65Ab1, Cpr49Ac, Cpr76Ba, Lcp9, Cpr23B, CG13670, Cpr11B, Pcp, Cpr51A, Cpr56F, CG34461, CG34462,
Cpr31A, Lcp65Ac, Cpr65Av, Ccp84Ae, Cpr65Ax2, Cpr66D, Cpr62Ba, Cpr100A, Cpr47Ec, Cpr97Ea, Cpr65Eb, Cpr72Ea, Cpr64Ad, Cpr5C, Ccp84Af, Cpr65Aw, resilin, Cpr67Fa1, Lcp65Af, Cpr73D, Lcp65Ad, Cpr49Ab, Ccp84Ad, Acp65Aa, Cpr49Aa,
Cpr65Au, Cpr64Ac, Cpr50Ca, Cpr60D, Cpr72Ec, Cpr78Ca, Cpr47Eb, Cpr67Fb, Lcp65Ab2, Cpr65Ea, Cpr47Ef, Crys, Cpr47Eg, Cpr72Eb, Cpr76Bd, Cpr35B, Cpr78E, Cpr30F, Cpr49Ae, Cpr49Ag, Cpr49Af, Cpr50Cb, Cpr49Ad, Lcp1, Cpr49Ah,
Cpr62Bb, Cpr65Ec, Cpr62Bc, Cpr12A, Cpr64Aa, Cpr65Az, Cpr64Ab, Cpr30B, Cpr78Cc, Cpr47Ee, Ccp84Aa, Ccp84Ag, Lcp65Ag3, Cpr76Bb, Cpr47Ea, Edg78E, CG42367, Cpr76Bc, Lcp65Aa, Cpr47Ed, Cpr78Cb, Edg84A, Cpr65Ax1, Cpr66Cb, Cpr57A,
Lcp65Ag2, Lcp2, Cpr97Eb

Tweedle cuticle protein family (TWDL) (27):
Tb, Twdlalpha, TwdlB, Twdlbeta, TwdlC, TwdlD, TwdlE, TwdlF, TwdlG, TwdlH, TwdlJ, TwdlK, TwdlL, TwdlM, TwdlN, TwdlO, TwdlP, TwdlQ, TwdlR, TwdlS, TwdlT, TwdlU, TwdlV, TwdlW, TwdlX,
TwdlY, TwdlZ

Cplcg cuticle protein family (CPLCG) (3):
Acp1 CG7203 CG7214

Unclassified cuticle proteins (CP-U) (8):
dsx-c73A, frm, CG2150, CG32564, Edg91, CG1136, CG15754, CG8927

Cpf cuticle protein family (CPF) (3):
- CG8543 (uncharacterized protein)
- CG7548 (uncharacterized protein)
- CG8541 (uncharacterized protein)

Cplcp cuticle protein family (CPLCP) (5):
Vajk3, Vajk2, Vajk4, CG13138, Vajk1

Gene group: Cuticle protein families (CP)
Identifier: FBgg0001178
Child terms with annotated genes: Cplca cuticle protein family (CPLCA) (11); Cpr cuticle protein family (CPR) (103); Tweedle cuticle protein family (TWDL) (27); Cplcg cuticle protein family (CPLCG) (3); Unclassified cuticle proteins (CP-U) (8); Cpf cuticle protein family (CPF) (3); Cplcp cuticle protein family (CPLCP) (5)
